carotenoid dioxygenase activity
Gallus gallus, Gene Ontology annotations

Catalysis of the oxidative cleavage of carotenoids.

Identifier: GO:0010436
Parent terms: is a oxidoreductase activity, acting on single donors with incorporation of molecular oxygen, incorporation of two atoms of oxygen
Aspect: molecular function
Evidence codes: IBA biological aspect of ancestor

Genes annotated directly (2):
- BCO2 (beta-carotene oxygenase 2): enables, IBA
- BCO1 (beta-carotene oxygenase 1): enables, IBA
